CBX1 (chromobox 1) (part 3 of 4)
Homo sapiens, TFLink, small- and large-scale evidence

Targets, continued:
ZNF324, KLF1, ZNF703, SLC5A2, COPS9, CDKL2, DPY19L4, PRPF3, SF3A1, GMNN, CHCHD3, MYPOP, NINJ1, BLZF1, CLTA, MVK, MTRFR, CD68, SLC25A38, KIAA2012, WWC3, CAMK2D, NRROS, SAMD13, EXOC4,
LAMC2, PSORS1C1, RNF224, BANF1, PPP3R1, YTHDF1, EIF2B1, SIK2, RABEPK, ALG8, AKAP8, NDFIP2, NDUFA11, SRCAP, METTL5, MRPL34, CEP350, AFTPH, FZR1, PRLR, CCDC43, TRIT1, TPMT, COL13A1, USP1,
INO80C, KIAA0319L, SPACA6, NCKAP5L, TMEM39A, SLC2A14, CAMK1, PABPC1, BRD3OS, ISG15, CPT1C, TENT4B, ZNF367, BBS9, UMODL1, HSPE1, GEMIN7, RUFY2, RPLP1, IARS2, NUP93, YY1, IQCE, EIF2D, RARS2,
JAKMIP1, ART1, PARVB, URM1, PTBP3, DIAPH3, DUSP4, CALCOCO2, AKR1A1, DSN1, FARSA, ADAMTS15, GPR17, MOB3A, DCAF17, MRPL47, IFT52, RGS10, YES1, GOLGA1, IL17RC, BIRC6, EHBP1, PFN1, DEPDC5,
GSN, AKAP19, TRIM65, UFSP2, CTDSP2, DDX41, SENP3-EIF4A1, ACAP3, ALDH1L2, NRN1L, CSE1L, RANBP2, RFLNA, ENTPD4, MARCHF4, MIOX, ZBP1, CREBZF, FAM114A1, DDX52, PMEL, C8orf82, MICU2, NDUFB9, DDX19B,
CSPP1, AADAT, WASHC3, DRAXIN, KRT86, EGLN3, HEPACAM2, MTSS1, MZT2A, CTTNBP2NL, TCF19, TBX4, EXOSC9, RPL38, SELENBP1, ITSN2, ATP8B4, ZNF493, GPNMB, HEPH, DNASE1L1, NUP188, BIN3, PXDNL, BRD8,
INO80B-WBP1, ARHGAP28, ZSWIM4, ZNF212, PNMT, TTC36, TMEM35B, SNF8, CPQ, AKAP11, FBXO24, RPS6KB1, EMILIN2, SETX, OSTF1, RUSC2, SMARCAL1, ONECUT3, PLPP3, DUS3L, KLHL24, ZNF45, PAX5, C1GALT1C1, ZNF528,
CEMIP, ZFP2, AKR7A2, NOS3, AVPR2, KLHL21, IQGAP1, CD52, SLC35B3, SRRD, APAF1, LBHD1, SMC1A, MAP3K7, CCDC191, SOCS5, TUBB6, TLCD3A, ANKRD13C, KIF5C, KHK, IFNB1, RAB26, MYDGF, SIRT1,
FLRT2, ACOT8, GFOD2, SRI, TRIM25, TRIM8, PHF13, STEAP1, KCNN4, DDX27, H1-10, PIKFYVE, KRCC1, RPL10A, ATXN3, HDGFL3, TTC34, TUBGCP2, PRPF38A, TRPT1, NR2E1, BRPF3, RBFA, COG3, PPP2R5D,
CDKN2AIP, SPATA2L, ITGB5, CHRND, DLST, AKT3, MLLT10, FBXO36, FLVCR1, ZNF782, INPP5A, TKTL1, BEX5, CTSD, ITPR2, GUK1, SLC41A1, CDADC1, TCEA1, PPP5C, THAP3, PDXDC1, SLC37A2, NUSAP1, OBSL1,
INCENP, WBP2, DLX4, CMTM3, PCLAF, LRRC7, GSTP1, SH3TC2, SPDEF, PRDX4, SURF1, CYP2R1, UBXN2A, FAM133B, HS3ST3A1, RPS25, VPS50, MEX3B, CPEB1, WDR59, FAM204A, SLC9A7, MTHFS, ANKRD37, YIPF6,
SLC31A2, HSD17B4, SBK2, EDARADD, EMG1, MTUS1, N4BP2L1, D2HGDH, FGFR1OP2, LIN28A, TNKS2, SCARA5, CIDEC, ZNF136, CEP135, WASL, CYP26A1, C1orf210, GINM1, KTN1, SCD, SNX33, ZCCHC12, UQCRB, CCDC88B,
DNAJB1, LRRC8B, RNF149, MATCAP2, RALGDS, RPL37, SLU7, SNAPC3, EFNB3, PRRC2C, JRK, CDK19, IL23A, SHISA2, CLK3, ZNF780B, GLRX2, SLC25A51, RAB39A, DDOST, RPTOR, ZBTB6, PHYH, PRC1, MED20,
PEF1, SH3KBP1, TMEM26, ESF1, FAM219A, DGUOK, DDX47, COX7A2, ODF2, CALCB, NENF, TCOF1, BNC1, UNC80, RNF128, RPS4Y1, SEMA6C, TMEM242, ANXA4, NPRL3, CMIP, SMARCA1, CLDN6, IVD, LSM10,
TSSC4, STPG2, DSCR4, PNPO, TMEM191C, NPAS2, WDR20, ARMC12, ZNF441, MCEE, ZNF391, TMED2, GATC, MKI67, TCFL5, PDZD2, FOXS1, GATA1, RIDA, SEC16B, PPP3CB, TEKTIP1, PCBP4, ACTR8, POU6F1,
ATOX1, MAD2L2, NANOS3, PNPLA4, RBMXL1, CDC50A, ZNF417, RAB4A, FRRS1, UBXN1, NPM3, ARNT, PRKD3, KNOP1, DMAC2, ZNF692, SPNS1, MVB12A, ZNF219, ZNF674, JPT1, RBM26, PPIL3, MAIP1, ATF2,
PPM1M, ZNF277, IMPDH1, URGCP, SESN1, SFTA2, FBF1, PGD, AGBL3, NKX3-2, CTDSPL, IQANK1, DDB1, PARL, UFSP1, MFSD12, MAP3K5, LGR5, MRPL45, UBE2D1, IDS, PSIP1, CHPF, WDR76, MED12L,
DEGS1, DERA, MRRF, TSC2, PRELID3A, DNAJC25, SHCBP1, TBC1D14, PTCH2, LMNTD2, CYP3A5, HACL1, SIM1, NAT9, SAV1, DCAF12, TRIB1, ARMH4, CCDC86, USP38, SLCO2B1, NIF3L1, CFAP45, DNAJC10, NRAP,
RNGTT, DMRT2, UBE2J2, CTSO, TRAV13-1, CCDC157, TOP6BL, AP5B1, CAP1, NICN1, CEPT1, SNX22, EMC2, ELL2, EEF1E1, CDK5R2, CNPPD1, SLC16A6, CREG1, ZNF76, UAP1, LNX2, MRPS17, DHX35, ERCC3,
STX16, TCN1, SLC49A3, ATF6B, FBXO15, GPATCH11, KPNA7, ANKRD13D, SLC25A24, AJAP1, C1orf167, POMP, CSDE1, DGAT1, SMIM39, TOM1, SP4, POU2F2, GAS2, SARNP, RABL2B, PORCN, MRPL46, ADGRB3, FOXA1,
ZC3H7A, HOXB3, ADGRG3, DNAJB14, PRR23B, NEURL4, DYNLRB2, IGF1R, ATP6AP1, SLC22A16, SLC35G6, TSPYL5, ANKRD39, HLF, PINK1, RPAP3, CPEB2, TMEM154, CLN6, RPL17-C18orf32, SH2D3C, VAPB, RAB3A, CDK5R1, SCYL2,
PCNX4, MAP4K5, SYTL5, TIMM21, IRGQ, CAPN14, TNPO1, SSRP1, PHC3, XKR9, CREBBP, FTH1, ZNF449, IL17RD, SH3RF2, TRA2A, ZMYND12, IFT57, KIF14, DNAAF1, PHF20, SERTAD1, CHRNB1, ERO1B, IGLV6-57,
MAB21L3, DND1, NFE2L2, RNF181, PACS2, CCDC136, ARL3, LIX1, AGFG1, RNF34, IRF2BP2, KIAA0040, ZNF695, TXNDC16, MRPS18A, ANKRD24, SLC30A5, RAB34, GTPBP6, PSEN1, CYTH3, SEPTIN10, SKIC2, PRDM4, KLHDC10,
NHEJ1, BAG1, ZNF140, TTC19, NFKBIZ, PPP3CA, G0S2, SSBP1, ROBO3, SPAST, ZNF177, ASF1A, CTDP1, UBE2Q1, INTS9, ZNF589, SCOC, OSR2, NUMB, AHNAK2, NALF2, PPP2R5E, ARMC10, MGLL, MARCKS,
SLC29A1, PFKP, KCTD2, SYNGR2, CCDC183, REXO4, ELAC1, COQ6, PPP1CC, PIM2, NDUFS6, ZNF623, RHOD, OSBPL2, FOXA2, METTL8, SUSD6, CPNE2, UBXN7, UBE2J1, CFAP20DC, BHLHA9, ADRA1D, KRTCAP2, TUBA1C,
BEND3, BAZ2B, SNX7, CARNMT1, TYROBP, DECR1, ISYNA1, MYT1, ZBED5, FHOD1, PLEKHM1, RHEB, NAPEPLD, PRRT2, TBCA, SLC27A5, TBC1D8, SLC22A11, PSMG3, NCK1, UTP14A, PALS1, CIB1, BAIAP2L1, STXBP3,
TXNDC12, SBF1, RELA, PHACTR2, TSC22D1, COMT, CMAS, H2BC5, BLVRB, LGALS3BP, VIL1, ADAD1, KLF3, RPS17, HMGN1, ING2, SP8, SLC2A9, SRP68, ZBTB25, SLC2A3, CD300LG, ZUP1, ATXN7L3B, UMPS,
ICAM1, LAPTM5, RBBP7, FAT1, RO60, SLC38A1, SEMA3D, LRRC49, RAET1L, MAFB, NUDT15, ELK1, TNFAIP8, CUL7, BCL9, ENPP3, MRE11, STC2, RCOR2, ZNF615, RNF139, FGD6, PTPA, BATF, ZSCAN22,
CXXC1, FNBP4, COL6A1, PCDHB11, SOD2, PALB2, DUT, HEMK2, PARD6B, NECTIN3, XIAP, AGA, BORCS5, NUP205, SEPTIN11, DIS3L2, NFATC2, ZNF600, HEXA, TSPAN3, PAF1, DDIT3, ACADL, POLR1B, CTDNEP1,
PPP1R2, MINDY2, DOT1L, SMPD2, TVP23C, VWA1, COASY, PDZD11, CIRBP, ADRA2A, INTS4, H4C1, NFIX, DUSP8, SYTL4, VRK1, STRAP, KAT8, DPYD, NECAP1, BBOF1, RRP8, TOMM40L, ZSCAN25, KLHL8,
EIF1AY, OPRL1, ARAP2, SMAP2, OLA1, ISCU, COA5, TRMO, PLIN2, ST8SIA1, UBE2D2, UBE2Q2, CDCA7L, CBX8, FLOT1, GLRA2, PNPLA3, OAS1, IL12A, REEP2, TLCD4-RWDD3, FXYD5, MAN2B1, CAPS, EXOSC1,
CNIH1, YIPF1, TM2D1, CHEK2, ZNF549, DBT, CXorf58, ID3, ESYT1, EMC1, HERPUD1, EDF1, PRRC1, USP19, EGR3, CTC1, TMCC2, AMOTL2, HKDC1, BRMS1L, METTL2B, MLLT3, SEMA4C, SYNE1, CCR3,
ASAP2, COMMD5, THTPA, ZNF189, ZRANB3, RBFOX2, PYROXD2, GPX7, EXT1, ZP3, RASSF5, ENC1, CENPF, PPP4R3B, KIFC2, RPS10-NUDT3, TRGJP, P4HB, CCL20, GNG13, MIMS2, UCKL1, NAT14, GATA2, HCAR1,
MED30, ZNF488, ARSD, H3C1, HOMER2, IFTAP, LRRTM3, ERGIC3, TSPAN15, FBXO41, CDPF1, EED, SELPLG, MGAT2, PPP2R3B, TMEM267, TPRA1, GLUD1, PPP4R3A, TMEM237, ATP6V0B, RPRD1A, RETREG3, B4GALNT1, PDK2,
GOLGA3, YBX2, TRPM4, SLC10A3, LHB, MS4A3, CLP1, NUP62CL, IGLV4-69, ZHX2, ALOX12B, PLA2G12A, PURA, LACTB2, PI4KA, WDR33, PDCL2, LRRC8E, PPFIBP1, EPC2, TRAPPC2B, TMEM219, RAB32, CFAP210, SNPH,
PSKH1, PUS7, COPG2, BCAM, RPAP1, NBL1, TRNAU1AP, INF2, FBXO46, ZSCAN5A, CHN2, MED1, ZNF783, NF2, TMEM268, TTC12, TESK2, NUDT12, TMEM201, FKTN, PTPRA, ELP3, TET3, ZNF491, ARHGAP10,
DYSF, VKORC1, MTRES1, WDR48, MAGI1, C9orf50, CHRAC1, PPFIA3, ATP6AP1L, NLGN2, MOSPD1, CREBRF, ARID2, SPIRE2, DRD4, PSMG2, ARHGAP44, POU3F2, PRMT5, CDC42EP2, TBX15, RNFT1, VPS51, CAMK2N1, ZNF823,
ZBTB32, ING1, PPP2CB, LMLN, PPM1B, THSD4, ZNF33A, RPL41, SEC13, VPS37C, LGR4, NAT10, ZNF552, ERVMER34-1, PNPLA8, GRHL2, CXXC5, RAB7A, TXN2, MED6, RAB7B, NOP16, ANP32A, CAPN15, ADAMTS19,
UBE4B, SETD6, FDXACB1, UBR7, POLR3C, INAVA, ABHD14A-ACY1, ENTPD2, ADCK5, NALF1, SCAF8, ITFG1, YARS1, AFF1, NLRP14, HDAC1, ZNF644, EIF3A, DKKL1, PROM2, CFL2, TTLL1, SYP, CFAP107, PARP1,
CENPA, DNAJC24, HDDC2, SEC14L1, TAF15, DTNBP1, GPAT3, C2orf76, GPHA2, H2AC12, EOLA2, STAM, TBC1D8B, DNAJC2, TMCO6, KIN, CISD1, TNK1, MFSD2B, MKLN1, TOPAZ1, MX1, CENPK, CRABP2, ZNF93,
SOST, TLE6, GNL3, MVD, ATP2C2, KRTAP3-1, ZNF613, CELSR3, KCND3, TUBGCP4, MTOR, DDX31, IER5L, CCNI2, LRRC37B, EDC4, NEK9, ZYG11A, COMMD3, CHSY3, TMED8, FABP1, PTGES3L, TGIF2, DDX51,
NCOA7, ZNF578, NHERF1, ZGRF1, SRCIN1, NBEAL1, DPP7, PFN2, ATRIP, INCA1, ALKBH4, ZNF652, DHRS3, LRSAM1, CNTD1, LRRC23, IPPK, PPP2R2D, ABCF3, COBL, MRPL11, TST, MRPL58, CDK11B, CNNM4,
ENTPD7, SYNJ1, PIWIL4, C19orf47, SERBP1, POLE, THAP6, PPP1R15B, STK24, CBX4, RNF183, ABLIM1, SLC66A3, CGN, TLN1, CCSER2, RAB9A, SEC61A1, DHX37, NOC3L, SIKE1, TBC1D9, BAG3, IFT20, RAB27A,
TIMM23, CSRP1, MGST2, SLC33A1, NCBP2, GPER1, ZNF81, NKAP, PADI2, TRIP4, GIGYF1, TMEM64, SLC6A6, RBM23, USP10, CD24, SLC35B1, CADM4, GPS2, ZKSCAN3, FBXL14, DPF1, MRPL1, ZNF747, SYVN1,
NFS1, LCA5, BCL2L1, NOL8, ZNF84, NGLY1, YWHAG, GORASP2, ZNF790, INPP4B, TRIM71, KMT2B, SLC9A2, BCDIN3D, C1GALT1C1L, FITM2, PCF11, RAB8A, AMDHD2, KRI1, NAT8, LONRF1, NAP1L1, CYB561D1, PRR4,
SLCO3A1, KLK2, NCOA3, ZBTB38, HYCC2, TRMT10B, TONSL, SDHAF4, SNX14, NNT, WEE1, IDH3A, IMPA1, POLR1D, AUP1, CATSPERG, NUDT17, SMAD3, CYSRT1, CERS2, PDE12, GLIPR1L2, GUF1, LZTS2, CREB3,
RET, TRAF3, HPS4, CRYZL1, SSBP3, TBX18, PHF7, CEP20, NEURL2, ADRA1B, SCFD1, CBX1, ZNF440, AP3B2, RAB14, NLE1, SNX15, NPDC1, RXYLT1, CIMAP3, PAX6, SRF, PHIP, PAXX, SF1,
ZNF512, ATAT1, NDUFA9, CELF6, ABRAXAS2, MARCHF2, ELK3, P3H1, CDK14, CBX2, DNMT1, ARHGAP11B, TNFRSF21, PLEKHA8, KCNIP2, TARBP2, EEIG2, TMEM185B, ZNF354A, CNOT6, NPAS1, RHOC, HOXB6, CNNM2, ZBED11,
MCUB, ILRUN, CENPX, CYP2W1, USP18, CDK11A, TBR1, PC, CAPN8, ATG12, PKM, PPP2CA, KLF16, UPP1, NIPBL, UQCRH, ZNF492, FAM89B, ANKRD22, LFNG, DENND2A, GPR160, NSMCE2, FZD9, EXOC6B,
STK38L, ATPAF2, BBC3, NDC1, NFAT5, CETN1, ATP11B, SLC46A3, WT1, RPS28, SLC9D1, CPSF6, RPL39L, CRYM, KCNG3, AIG1, OTUD3, UBE2S, JMJD8, GMPPB, AFP, GRSF1, SCRN2, ARSK, BNIP1,
UNC45A, TMCO4, C16orf46, RASD2, SMS, MYO5A, PKIG, RALY, PPP1R26, TXNL1, SIX5, OTUD6B, NDUFS3, C17orf75, UNC119, LIPT1, UNK, PTER, PA2G4, ACAT1, COPA, GASK1B, MBLAC2, DXO, CFAP97,
ERCC5, CNP, DNASE1, COQ4, SPRED3, CLIC4, DHX15, SHOC2, GALE, LTBP1, SOCS2, ZBTB18, GIPR, NARF, C18orf54, ACE, MAT1A, HSPA2, CTNNA2, ZNF28, PSME1, FBXW7, ATL1, KLK6, HPCA,
CTPS1, ZNF503, SEC61B, FGD4, RALGPS1, TFAP4, ZNF92, FREM2, ADAM28, BARD1, DEFB121, SNRPD3, TOB1, NDUFV2, UBE2K, ZFAND5, MIA2, TYW1B, GINS2, SNAPC5, PRR14L, CRB2, ACBD3, IL23R, H2AC14,
FOXA3, RAI14, RNF213, YWHAE, FIBCD1, GAL, PTK2B, CAPN5, GPAM, METTL15, ATG3, CFLAR, PLCXD2, NAAA, FAM3C, HMOX1, ZFP3, CAPN12, FANK1, LCK, GTPBP3, DYNC1LI1, CLN8, USP27X, ATP1B3,
TRIM39, L3HYPDH, SLC5A11, ABCD4, ABHD15, GLIS1, NAXE, MARCHF5, PLS1, UFD1, CD55, ADAMTS3, HERC5, INTS11, TEX264, ABHD10, ZNF280C, KLRG1, DAND5, DUSP18, MRGPRX4, PPID, MRM2, RRBP1, DLGAP4,
PGCKA1, LRRC45, RIPOR3, ANAPC2, ANKRD60, GID8, DMRTA1, PJVK, UHMK1, WIPI2, ZNF560, ZSCAN21, CLLU1-AS1, FBXO21, ATF7IP2, SLC25A43, TENT5A, WDR81, MTMR10, VANGL2, MAP2K3, DLX1, SFSWAP, MEST, TOGARAM1,
PPP2R3A, ADI1, SIPA1L1, MFAP3L, KDM1B, PRP4K, RASSF1, NINL, HEATR5A, STEEP1, ZBED6, TUBA1B, SYCE2, SIRAL2, PIK3R1, DMXL1, CRKL, HADHA, PNO1, TESC, UBE2B, DCAF1, PHF21A, RP9, CLASP1,
RAD18, NSUN2, IGLV3-10, WAC, H2BC14, VAMP2, CCNK, LACTB, YPEL2, MCTP2, RASGRP2, SMPD1, NDUFAF4, TRABD, ELK4, ARHGAP18, ENDOV, TMUB2, RTN4R, HES6, NFKBIB, INTS12, NDUFB6, SDAD1, USP39,
HEXIM1, LACC1, CAMSAP2, LCOR, IGF2BP1, PLCG1, NIPSNAP2, RFX5, FBXL3, SLC35E1, GINS3, NOVA1, UACA, C5AR2, PRDM2, MYO18B, PODXL2, NPPB, PGRMC2, PMF1, TMBIM6, ZNF496, RECQL4, MBTPS1, TCIM,
ZNF205, KCNJ11, PYROXD1, ZSCAN16, DIXDC1, PITX2, ADSS2, ZNF804B, SPAM1, PRSS22, LYRM7, TFB1M, NRIP1, IZUMO4, DPH3, TOR1AIP2, ZNF507, ZNF14, TIGAR, SETDB2, MPV17L2, EML5, CYC1, SOHLH2, SULT1A2,
ST8SIA6, NIPSNAP3A, MTRF1L, LYPD5, ABHD17B, PIN4, IFT122, ECHDC2, EIF2S1, NCOA4, HAUS5, NFX1, PHF8, TBPL1, ISL1, CHPT1, CHPF2, IRF2BPL, IQGAP2, RCBTB1, PLXNB3, NACA, OVCA2, SMIM15, FSIP2,
ARL2BP, RECQL5, RGCC, INSYN2A, FIGNL1, NKD1, LMBRD2, RNF144A, TIMMDC1, CASP8, DIAPH1, LMBR1, MACC1, SLC35A4, PAQR9, ATMIN, PHLDB1, TANGO6, CDK1, ITPA, CCDC88C, SQSTM1, VIRMA, NOL7, CCDC127,
PPP5D1P, SPAG7, RMC1, SERINC4, NME9, ARHGEF16, RMI2, PDK4, ABHD13, DENND1B, PCM1, RPL18A, PLSCR1, CENPW, CDK5RAP2, DNAJC25-GNG10, NAF1, DUSP2, ANKHD1, TDRD10, CDKN2D, RNF214, PPM1D, RGS6, MBIP,
EVPLL, RAD51AP2, AIP, TMEM119, KLHL18, PPP1R9A, POLR2L, PFDN2, TDP1, C19orf73, ATG4C, CEACAM7, GPR3, PROZ, MAFA, TYW1, CSF1R, AMN1, PARD6A, SVBP, HELLS, ZNF670, SLC1A5, LIN7A, VARS1,
CSTF1, MAN2A2, GPR39, ITPK1, PGS1, PUSL1, KDM4A, TLK1, CKS1B, WARS2, TRIM26, AP1M2, KHDRBS3, TOMM5, CUL1, SPOPL, JUNB, BBS10, SELENOK, SPMIP4, VPS18, TRMT61A, ZHX1-C8orf76, MGRN1, STK16,
ADCK1, HOMEZ, RFC4, CST9, REPIN1, RPS15A, PLEKHG3, CABIN1, ZNF160, MIMS1, KCTD5, NAV2, TRIM13, NMRAL1, DEPDC7, NRDC, SAAL1, RBM4B, NDC80, MUC1, GRPEL2, PCGF2, PCSK6, GREB1, USP28,
FAM76A, PTGER3, FCHO1, FKBP7, SDC4, IRF2, ATP6V1F, XRN2, FMR1, HOXD12, HAUS3, ZNRF2, KCNE3, TNFRSF10D, KDM5B, C2orf42, ZNF404, NT5C3A, SIDT2, GTF2IRD1, RCE1, FOS, SLC17A6, CLSTN2, FOXO6,
ATOSA, OPN5, PGR, CAND2, HSF2, IPO11, PRDX6, RCC1L, CCDC116, EML6, AFMID, CERS6, CYP4B1, PDLIM1, ZNF726, NMU, UQCRC1, RSF1, DTWD2, EFR3B, MXI1, FCRL6, PIGG, CYTL1, ZNF655,
ZNF875, AARS2, AP5M1, USP9X, TUBG1, PREX1, CHMP1A, CMTM8, CLEC16A, YJEFN3, CREB3L1, AGPAT3, ISY1, HOMER3, WDR5B, TRAP1, TBC1D1, CTIF, EPB41L4A, ZC3H8, CADPS2, USP8, PEX6, ARHGEF19, JRKL,
MBD6, LCAT, H2AC11, TTI1, DNPEP, ZNF329, NOM1, LOC645967, SEL1L, MPND, RAD54B, MNS1, CADM1, DTD1, PLEKHM2, LSM7, SEMA3G, WDR11, PTPN4, SRSF3, PAQR4, NPW, UBE3D, OSBPL9, CLSPN,
COL12A1, NCOA5, DBNL, BAP18, PRKCH, PTPN2, ZSCAN10, MDM2, MLYCD, AGK, ITGA2, STYXL1, ACOT2, ZFP37, OTUD4, TVP23B, TAPBPL, SHBG, COMTD1, ASAH2B, MAN2A1, NRP2, NPTN, NKAPD1, NOL4,
ATP7B, ITSN1, MNT, TMEM184C, CCNT1, ACTL6A, HADH, ZNF227, PTGR2, UQCC5, TMEM245, HMX3, PRR11, MSX2, DDI2, SDE2, ZNF778, GDAP2, SMAD6, AAMP, PDCD11, PLEKHG4, MARK4, RBM4, PLCL1,
BLNK, SP7, PIGT, SUMF1, PIK3CB, MTG2, ANXA2, NBEAL2, METAP2, MAML3, PLD4, ARHGEF12, AIFM3, MAPK9, CCT3, CPT2, SMC4, MOCS1, UBE2E1, ZNF414, ABHD5, CHEK1, BCL9L, ACTR6, TMEM63A,
SHPRH, CKB, PAN3, YARS2, RASSF8, ARMC2, CA5B, ZNF821, PURB, CNNM3, ZNF302, MAP3K14, FOXP1, GFI1, TGFBRAP1, USP20, KNL1, PGBD2, DSCAML1, ZNF624, CASK, TRAPPC14, STXBP5, ATXN1, MAPKBP1,
PREPL, SLC7A5, EPS8L2, WDR77, PAFAH2, HNRNPF, SPA17, RPL31, TMEM94, RNF2, EXTL2, RPL6, ANG, NOP56, CEP170, ZNF70, RAC2, ACTL9, ANKRD65, CCSER1, HPS3, BLMH, ZFAND4, PSMB4, MAP2K6,
BRK1, FAHD1, PPP1R3C, MCL1, WNK2, QTRT2, HSD17B7, CRELD1, LCMT1, RHOA, MCIDAS, OTUD1, MYC, TIRAP, MTF1, DENND4B, YY1AP1, ZNF606, TRUB2, KLHL28, VPS8, FBXO28, SLC35D1, MZF1, FAM50B,
MGST3, ANKFY1, WWC2, NDUFA10, PCNA, TEAD3, SYMPK, RMND5A, RPL7L1, TUT4, CTSL, SPR, LRRC8D, SAMD8, SHD, SETD3, MTARC2, TXNDC15, HIGD1A, NME7, STYX, CILP2, STAP2, GTF2H5, MAP1B,
PTCD2, ZSCAN29, MYO1D, ARL6IP6, RPL23, HTATIP2, APPBP2, CCN5, ARID4B, SYNGR4, BRIX1, NFE2, USP30, RACK1, WDR25, NRARP, NVL, HTD2, STAT2, HECTD1, SLC2A10, FEZ2, GPANK1, CDR2, FBXL5,
PER1, UNC5B, ADD2, SMIM7, KIAA1549, MED9, POGZ, SMARCC2, CCDC12, SUMO1, EAF1, PUS7L, CALB2, PFN3, ZYG11B, CALHM1, DRC10, ADPRHL1, REEP3, RPS27L, ZNF148, CGB1, CCNY, ACOT7, KRT15,
CACNG6, CUX1, SH3BGR, SRSF2, HOXA6, CDKL1, SNAPC2, PRICKLE4, NXT1, CCDC85B, CMTM7, PRDM8, PRTFDC1, CR1L, CHD9, LAMTOR4, B3GNT2, IL13RA1, PTPRCAP, CHRNE, DENND1C, NUMA1, CIPC, MED8, AASDH,
SLC22A31, ASAP3, HEYL, PRICKLE3, NTAN1, RRP1, SULT2B1, HSPA1L, L3MBTL3, SLC26A11, PDCD6, RUNDC3A, RAB13, MYO7A, CUTC, PLSCR5, PMVK, THAP10, PSTK, NEUROD4, STRADA, DNA2, INSR, SPRY2, SERINC1,
PRR15L, SLC35H1, ARL5A, ELL, PRKAR2A, DIRAS2, MOB1A, WWOX, SSUH2, GARS1, TCTN1, XBP1, ATXN10, ATP6V0A1, DCTN6, GK5, NOP2, LGALS3, SYNGR3, PLK1, GATA5, RPL7, MEX3A, SMURF1, GPATCH2L,
KIAA0753, MST1R, NUFIP1, IL17C, ZNRF1, ADAMTS7, IGSF11, SCNN1G, ACSS2, EFHB, XRCC2, KRR1, S100PBP, DENR, CCDC167, CYP4F22, HSD11B1L, HMOX2, NEK2, CASP3, TZMP1, PFKFB4, ETS1, NRL, CYP4V2,
BRCA2, GLMN, PLK2, GSR, AKAIN1, XPC, SPX, ULBP3, ACAD10, SS18, SEPTIN8, SHANK2, CCDC38, FAM222B, TBX6, DYNLT4, SRRT, ZNF555, NAPG, ZNF446, ZNF816, RGS3, MACO1, DNAJC17, UBTD1,
HESX1, BRINP1, MLLT11, TIFA, ZNF670-ZNF695, KIF5B, TREX2, ZNF234, PTDSS2, MOCS3, EEF1D, CALHM3, KIZ, NABP1, C11orf98, COG6, APOB, AHCTF1, HIVEP3, ZDHHC23, MTERF2, FUT4, SELENOP, FEM1B, NUDT4B,
HEATR1, MAST4, CCT7, XPO6, E2F3, MTHFD2L, ZNF48, TBC1D22A, SNX3, TES, PXMP4, LRRC59, MINPP1, NUDT6, TPCN2, CSTF3, BTBD19, DNAH3, NUBPL, ZNF554, RIBC1, MATCAP1, SPATA9, TMEM178B, DCXR,
BTBD1, GSK3B, HIRA, ZNF416, RUVBL1, SERPINA3, SNORC, CLPX, ADGRE2, CFAP410, BCAS4, NEK7, PLCB1, ZC3H14, GAA, MROH7, CISD2, ASB6, RBM17, COL8A2, NTHL1, CHML, DPCD, CHCHD5, HSPA6,
CACUL1, TBC1D12, B9D1, ERI1, ATM, TRAF7, POLA1, S100A1, INKA1, RNF44, MAML1, CLDN7, TTC23, NUB1, TMEM109, AAK1, SPHK1, LDAH, AIF1L, FAM220A, GNB1L, KATNAL2, ABI1, IFFO1, IRX5,
TMEM115, GNB2, GEN1, GFPT1, LEO1, FNTB, GTF2H3, PITX1, MB21D2, ZNF699, ZC3HAV1L, RFPL2, CMC1, MCRIP2, ARL6IP1, ZFTRAF1, EEF1A1, DHFR, PIDD1, RPL18, AGRN, DCK, SMU1, MTHFSD, MYL6B,
LRTOMT, BBS7, TMEM38B, KAT2B, SLC35F2, DNAJC13, ZNF626, MRTFA, CCDC6, THAP11, SMIM10, KRTCAP3, SNAP25, PSMD12, EPHA7, ARMC7, NTAQ1, TRMT112, PLAC1, SLC5A5, AEBP2, ARPC2, DHRS11, IP6K1, USP13,
NCOR1, TMEM59, OAF, TDRD5, ZFP82, SLC25A40, BAG5, COQ10B, THBS3, RTF2, STK17B, TAX1BP3, LYZ, FAM13A, ZNF443, EMX1, FRMD5, TOMM40, KCTD14, USP25, KIF20B, NSMCE1, PIK3CA, SHLD1, RCAN1,
COQ7, EEPD1, TIMM8B, INPPL1, EEF1AKMT4-ECE2, PJA2, PIGH, CREB3L2, RABGEF1, GOLPH3L, RPS6KA4, GNG4, PIK3R5, TMBIM1, SMARCA2, SRRM3, AMH, MMP23B, GLUL, PIP4P1, KMT2A, KLHDC1, EXOC5, NOXO1, NBN,
MRPL41, MAGEB1, GPRC5C, WDHD1, NOL9, WDR43, COX14, TTC38, PRRT1, PGAM2, MTSS2, YME1L1, KLHL11, DKK1, NAIF1, PLAGL1, SLC26A7, PSMD9, SH3BP2, CFAP276, TAOK1, ACP6, ZC3H11D, PHAX, SERPINI1,
TERF2IP, ABTB3, LMTK2, BFSP2, CASTOR1, PGM2L1, WDR90, PSMD6, MGAT3, ALKBH3, GAS2L3, RBM15, RARS1, CENPM, ZNF197, VCF1, APBB1IP, LNP1, ATP6V1B2, DPYSL3, CYB5A, DECR2, RBCK1, CHD8, GRN,
FOXN2, BMF, TENT5D, ORMDL3, VSTM4, CNKSR1, TIGD1, PTGES3, RBAK-RBAKDN, CDCP2, RRAS, EEF2K, TACO1, UBE2V1, MEIOSIN, RUNDC1, FAM222A, RPL22, PTP4A3, PIGQ, KCNH4, MCM5, PTBP2, TEX10, ALAD,
MTPAP, EPHA1, EGR1, DSP, CIAO2A, ITGB3, TOMM7, LRRC57, KXD1, GSAP, RGS5, CHMP7, TRBV14, PRDX3, EFEMP2, REX1BD, TEX14, C1orf74, BICD1, ARID4A, CNIH2, C19orf48P, NR2C2AP, COQ10A, EDRF1,
DAB1, SAMD14, NEK8, PCDH1, CCDC112, UBA2, SPECC1L, WDR6, DPM3, CD209, BBLN, ASB16, NAA25, ELOVL3, SLX9, CDCA2, UPP2, SKIC8, IL12RB1, MAP3K13, TOLLIP, SCLY, TRIM52, GPR137, BCL6,
LGI4, SLC2A6, CSMD3, LIG4, C2CD4D, HSD17B6, PPP1R3G, CBX5, RPL30, HNRNPA1, CLTCL1, USO1, PLA2G6, GNG7, RANBP9, BCAN, PDGFD, RPL23A, MAP3K12, AAR2, TFRC, TNRC6C, RNASEH2A, NUP42, DPH2,
KRT4, GABPB1, MEOX1, GPALPP1, GEMIN6, HNF1A, MYOZ3, HINT2, PITPNM2, CLDN3, ZCCHC24, POMK, HS3ST3B1, NR3C1, PGM3, PTPRU, TNIK, SLC25A36, GNL3L, CPSF7, PLXNB1, DMGDH, FBXO32, UBE2C, FASTKD2,
WDR13, FAM3A, TIGD7, MIS12, LSR, FRMD1, NTMT1, PDIA6, DHPS, TBC1D30, PIN1, P4HA2, RPS6KB2, TNFRSF25, EME1, MAPKAPK5, RHOBTB3, HLA-C, MYCL, PNRC1, ZNF630, ALDOA, ZNF142, CEBPZ, CCAR1,
TCHP, IL7R, AGGF1, ALKBH6, SCG5, HSPB9, WDR7, MPP1, CBFB, ZC2HC1C, CCDC34, UFM1, TSPAN31, GARIN2, TMEM107, CAMKK1, P4HTM, ZNF484, GPI, TRIM35, USB1, ATP10D, ZNF224, ISOC2, FICD,
ZNF487, DOCK4, NCSTN, UBR2, ELMO3, LMO7, HOXA4, USP7, TMEM165, UNG, MSI2, ZNF576, ALG14, MBNL1, ZNF843, VARS2, TNFRSF10C, ZNF595, WDR86, LGR6, VIPAS39, NIBAN3, FBXO9, SOX7, SNX31,
ASF1B, CDS2, PPP1CB, SAFB, UBE2E3, ANKRD36, ERN1, STXBP4, TRAV8-7, COPS7B, RNASEH1, ZMIZ2, SHOX2, PIR, PDHB, NONO, E2F2, PRDX2, SNN, PHYHIP, EEF1E1-BLOC1S5, SLCO4A1, POLR2E, DYNC1I2, ZNF445,
PRSS57, CEP76, TMEM181, STPG1, TCAP, MPRIP, TSNARE1, SLK, KNTC1, MTCL1, ACTR1A, GGCT, EHD1, MRPS26, FIGN, PARP9, ZNF638, DNAJC4, CCDC83, SVOP, MGAT4B, ZNF781, RMDN1, CEP295, ZSCAN12,
PAXIP1, TCEANC2, ANKRD18B, DENND2B, WASHC2C, CTNS, MOSMO, F10, GYPC, ZNF322, ATP1A1, ZNF629, STEAP4, RAVER1, ISCA2, ZNF628, KCTD8, IL20, FBXL9P, PRKACA, EIF3E, PFKFB3, LPCAT4, HID1, ZNF222,
PCBP2, GDF9, HBA1, UTP25, GPSM1, ECHDC1, ZBED8, ALMS1, CARD9, SRSF11, ANKEF1, STX7, SYT10, APTX, SLC25A22, STAT5B, TMPRSS13, DUSP7, ETFB, USP33, DERL1, NUDT22, CDC42, RIC8A, H2BC1,
RMND5B, SLIRP, ALG1, RCSD1, SSMEM1, LMAN1L, ALDH6A1, MORC2, GSE1, HIP1, PPP1CA, S100A8, CHMP2B, KLHL25, ASAH1, FARS2, RAPGEF3, SH2D4B, OARD1, DNAH7, CNTLN, TSPAN16, ZBTB20, OTX1, CCT4,
UTP6, CBX3, SLC12A9, GPATCH4, UBAP2, MAPK8IP3, TATDN2, MSH6, NPL, TRMU, PYCR2, IGFBP4, HACD1, MAPKAPK2, OR4D2, ATP2B1, SYNJ2BP, PRKAR2B, CASC3, SCLT1, EIF4A1, JADE3, ANP32E, LZTS3, SCNM1,
LSMEM1, NSMCE3, RAB11A, GP1BB, SDC1, CGAS, LMCD1, TENT5C, TFE3, SOX2, CNOT1, MED7, STON2, FN3K, TBP, GADD45A, ZNF639, TIMM23B, POLD3, LYSET, TMEM170B, CHST3, GON7, RABIF, NFASC,
CUL4A, MIER3, SFR1, RGS19, SEZ6L2, AKAP10, LTA4H, ELMOD2, RTN3, H2BC3, CHLSN, TYW2, LYRM2, SLC43A2, SFPQ, ZNF57, COX4I1, ABHD12, DVL2, ACTRT3, PTPN11, VNN1, PLCB3, EP300, ACLY,
ZNF891, SPTLC1, SPAG9, LRRC1, TRPC4AP, TRABD2B, ZNF671, TRIM66, SLC4A7, RAB33A, SLC22A15, SMOC1, SH3GLB2, CHST2, GPRASP3, C21orf91, ADAMTSL4, ZNF407, STAT3, RPP14, ZNF490, ST7L, UIMC1, SMG7, ZNF879,
FBXO30, PHKG2, TECPR1, ZNF625, GNG5, ZNF672, IRX4, STOM, TRPC4, HMGA2, SPG7, PRDM11, ABLIM3, ESYT2, SMARCAD1, GTF2F2, GRIN3B, EEF1B2, GPX8, BLOC1S3, APOA2, LIN9, COL18A1, TAF11, ACADS,
BIRC5, SIAE, EWSR1, RYR2, HECA, COX18, TXLNG, FGFRL1, MTHFR, MTM1, CNTN5, CTBP2, ZNF483, ANO7, LPXN, TOP2B, TDRD6, GPT, MN1, ATP8B1, ANLN, TSPAN12, SUPT16H, BBS12, RASGEF1B,
RTL8A, LSM6, MYO19, GPR37, TRIM47, SSH2, THEMIS2, CNTNAP2, RHOT2, CANX, ZNF605, KEAP1, PRPSAP2, MAD1L1, BRCA1, SPATA17, MRPL38, BIVM, MIGA2, KRAS, RPL35A, FAABTP, NOP9, NDUFC2, LRRD1,
SDK1, ENTR1, DR1, ADGRL1, R3HDM2, MED31, HAPLN1, VAMP1, TM9SF2, CC2D2B, FAM156A, SKA1, FASN, ACADM, ZBTB2, ILK, HOMER1, ACAA2, CEP85L, BTBD6, PIGL, NFXL1, TF, SPRY3, EPM2AIP1,
UBE2I, OSBPL11, CEP89, TUBGCP6, ZFYVE16, THADA, SLC30A7, ITPRIP, ZFP91, ALDOC, NEURL1B, DKC1, SCARB2, DCC, AQR, FRAT1, PYGM, SYAP1, ZC3HC1, RDH11, NABP2, CCDC25, ZPR1, CAPNS1, H2BC18,
SPMIP3, PPIL6, HHEX, CENPN, USP47, LPP, SASS6, TTC22, TNRC18, MANBA, AKR1C2, GEMIN4, POC1B-GALNT4, DLGAP5, HOXA1, SCN8A, KIF27, FAM241B, IRF1, BTBD9, DLK2, IBA57, MTREX, ACBD6, PDCD4,
ADCY3, FRYL, ALG10B, SPATA13, SCRIB, PRIM1, MIS18A, LYPD3, MRM3, MRPL9, ITPKA, KLF2, KIF2C, BLM, FRMD3, HSPA4, CASP10, TBK1, RPS20, CWF19L2, RYR1, DBNDD1, EVA1B, NMBR, DNPH1
